Gene list: regulation of protein localization (GO:0032880)
Species: Caenorhabditis elegans
Database: WormEnrichr library GO Biological Process GeneRIF Predicted zscore
Set type: genes predicted for the term from their co-expression with genes already linked to it

Genes (200):
aat-3 aex-3 afd-1 ajm-1 alg-1 apa-2 attf-4 B0198.3 B0353.1 bug-1 C06B8.7 C24A8.6 cam-1 cbp-1 cdh-1 cdh-3 cdh-4 cdh-9 cfi-1 chd-3 chd-7 che-3 clec-78 cls-3 cnt-2
coh-1 col-99 crb-1 csk-1 cst-2 daf-1 daf-19 daf-3 daf-5 ddr-1 ddr-2 dep-1 dgk-1 dgn-1 din-1 dip-2 dlg-1 dnbp-1 dpy-21 dpy-23 dys-1 ebax-1 efn-4 egl-10 egl-27
egl-30 elks-1 ephx-1 F07C6.4 F10G8.8 F25F8.1 F26F12.3 F39C12.1 F46H5.4 F47G4.4 F53B3.5 F54C8.6 fln-2 fmi-1 fmil-1 frm-5.1 frm-7 gap-2 gck-4 gei-4 gei-8 gogo-1 gpb-1 grdn-1 grk-1
hbl-1 hda-4 hlb-1 hmr-1 hst-3.2 igcm-3 jac-1 jmjd-3.1 K09F5.6 K10C3.4 klc-2 kpc-1 lam-2 ldb-1 let-526 lin-14 lin-17 lin-59 lrch-1 lrk-1 lron-11 lrp-2 M02E1.1 mab-20 madd-2
magi-1 max-1 mig-10 mig-15 mig-38 miz-1 mrck-1 mtm-3 myrf-2 ncam-1 nhr-119 nlr-1 nrx-1 nsy-1 nurf-1 olrn-1 par-1 pis-1 pkn-1 plx-1 plx-2 pqn-15 pqn-41 pqn-65 pqn-87
ptp-1 ptp-3 R03H10.2 R04E5.8 R09E10.5 rbc-1 rga-9 rig-1 rpi-2 rpm-1 sam-10 sax-3 sax-7 scd-1 sdc-3 sdn-1 sea-2 sec-16A.2 set-16 set-19 shn-1 slo-1 sma-1 sma-9 sor-1
spc-1 src-1 ssl-1 sup-26 sup-37 syd-1 syd-2 syg-1 syg-2 ten-1 tln-1 toca-1 toe-4 tol-1 ttx-1 ttyh-1 tub-2 unc-10 unc-16 unc-2 unc-33 unc-34 unc-40 unc-44 unc-5
unc-51 unc-53 unc-70 unc-73 unc-79 vab-1 vab-10 vab-15 vav-1 vps-50 W03G11.4 wdfy-3 wnk-1 Y39G10AR.11 Y43F8C.3 Y50D7A.8 Y54G2A.26 Y64G10A.7 Y75B8A.6 zag-1 zfh-2 zfp-1 ZK287.1 zoo-1 ztf-6
